Organism: Sus scrofa
Source: Gene Ontology annotations
Aspect: biological process
Evidence codes: IEA electronic annotation

Genes annotated directly (2):
- CHCHD2 (coiled-coil-helix-coiled-coil-helix domain containing 2): involved in, IEA
- USP19 (ubiquitin specific peptidase 19): involved in, IEA

Further genes annotated to more specific terms (4):
DDAH1, EGLN1, PINK1, TMBIM6

GO term: regulation of cellular response to hypoxia
Any process that modulates the frequency, rate or extent of cellular response to hypoxia.
Identifier: GO:1900037
Synonyms: regulation of cellular response to hypoxic stress; regulation of cellular response to lowered oxygen tension
Parent terms: is a regulation of cellular response to stress
Regulates: regulates cellular response to hypoxia
Child terms with annotated genes: negative regulation of cellular response to hypoxia (4)
